Organism: Mus musculus
Source: Rat Genome Database disease ontology annotations
Evidence codes: IAGP association of genotype and phenotype; ISO sequence orthology

Genes annotated directly (1):
- Gpr179 (G protein-coupled receptor 179): IAGP from MouseDO; ISO from OMIM; ISO from ClinVar PMID:22325361

Disease: congenital stationary night blindness 1E
A congenital stationary night blindness characterized by autosomal recessive inheritance that has material basis in homozygous or compound heterozygous mutation in the GPR179 gene on chromosome 17q12.
Identifier: DOID:0110869
Synonyms: congenital stationary night blindness 1E autosomal recessive; congenital stationary night blindness, type 1E; CSNB1E; CSNB, complete, autosomal recessive; GPR179-related condition; GPR179-RELATED DISORDERS
Parent terms: is a congenital stationary night blindness; is a autosomal recessive disease
